GO term: columella
Species: Arabidopsis thaliana
Database: Gene Ontology annotations
Description: A rod-like element of the sexine and ectexine, supporting either the tectum (the layer of sexine which forms a roof over the columella), or supporting a caput (an architectural element on top of a columella).
Identifier: GO:0043674
Synonyms: sexine 1
Parent terms: is a cellular anatomical structure; part of sexine
Aspect: cellular component
Evidence codes: IDA direct assay

Genes annotated directly (2):
- BOR1 (HCO3- transporter family): located in, IDA PMID:20194745
- TIP2 (tonoplast intrinsic protein 2): located in, IDA PMID:19922653
